Cell type: Myeloid cell, Lung, Lung Cancer
Species: Mus musculus
Database: CellMarker 2.0
Cell Ontology: CL:0000763
Papers: GALNT3 suppresses lung cancer by inhibiting myeloid-derived suppressor cell infiltration and angiogenesis in a TNFR and c-MET pathway-dependent manner. Cancer letters 2021 (PMID 34416337)
Tissue: Lung
Condition: Lung Cancer

Marker genes (1):
- Itgam (integrin alpha M): experiment (PMID 34416337)
